Signature: Leukemia_Usvasalo10_08genes
Species: Homo sapiens
Database: GeneSigDB
Description: Table 1. Statistically significant genes as prognostic markers and their diagnostic accuracy measured with the area under the ROC curve and the associated p values
Tissue: Leukemia
Study organism: Human
Platform: Agilent_HumanGenome
Source paper: PMID 20303590, Table11

Genes (8):
ABCC1 CDKN2A PARP1 CDKN2B TOP2A NR3C1 ASNS BCL2
